Phenotype: decreased susceptibility to Picornaviridae infection
Species: Mus musculus
Database: Mouse Genome Informatics, Mammalian Phenotype annotations of single-gene genotypes
Description: decrease in the likelihood that an organism will develop ill effects from infection with a Picornaviridae virus or from components of or toxins produced by a Picornaviridae virus
Identifier: MP:0020938
Synonyms: resistance to picornavirus viral infection
Parent terms: is a decreased susceptibility to Riboviria infection; is a abnormal susceptibility to Picornaviridae infection
Child terms with annotated genes: decreased susceptibility to Picornaviridae infection induced morbidity/mortality (8)

Genes whose perturbation gives this phenotype (10):
- Ube2s (ubiquitin-conjugating enzyme E2S): Ube2s<tm1.1Smoc>/Ube2s<tm1.1Smoc> PMID:32814047
- Uggt1 (UDP-glucose glycoprotein glucosyltransferase 1): Uggt1<tm1a(KOMP)Wtsi>/Uggt1<+> PMID:28545059
- Plp1 (proteolipid protein (myelin) 1): Plp1<jp-rsh>/Plp1<jp-rsh> PMID:9188567
- Rnf144b (ring finger protein 144B): Rnf144b<em1Cya>/Rnf144b<em1Cya> PMID:39285245
- Ccl3 (C-C motif chemokine ligand 3): Ccl3<tm1Unc>/Ccl3<tm1Unc> PMID:7667639
- Trim29 (tripartite motif-containing 29): Trim29<tm1a(EUCOMM)Wtsi>/Trim29<tm1a(EUCOMM)Wtsi> PMID:38664417
- Mbp (myelin basic protein): Mbp<shi>/Mbp<shi> PMID:9188567
- Peli3 (pellino 3): Peli3<tm1.1Arte>/Peli3<tm1.1Arte> PMID:23042151
- Dmd (dystrophin, muscular dystrophy): Dmd<tm1.1Know>/Dmd<tm1.1Know> PMID:24200690
- Oasl1 (2'-5' oligoadenylate synthetase-like 1): Oasl1<tm1Yjk>/Oasl1<tm1Yjk> PMID:23416614

Further genes annotated to more specific terms (2):
- Nfkb1 (nuclear factor of kappa light polypeptide gene enhancer in B cells 1, p105)
- Trim13 (tripartite motif-containing 13)
